Organism: Macaca mulatta
Source: Gene Ontology annotations
Aspect: biological process
Evidence codes: IBA biological aspect of ancestor

Genes annotated directly (1):
- CSMD1 (CUB and Sushi multiple domains 1): involved in, IBA

GO term: mammary gland branching involved in pregnancy
The process in which the branching structure of the mammary gland duct is generated and organized as a part of pregnancy.
Identifier: GO:0060745
Parent terms: is a developmental process involved in reproduction; is a maternal process involved in female pregnancy; is a branching involved in mammary gland duct morphogenesis
